# cataract 45

Organism: Danio rerio
Source: Alliance of Genome Resources disease annotations
Evidence codes: IEA electronic annotation

A cataract that has material basis in homozygous mutation in the SIPA1L3 gene on chromosome 19q13.

Associated genes (1):
- sipa1l3 (signal-induced proliferation-associated 1 like 3): implicated via orthology, IEA based on SIPA1L3 (Hsa)

Identifier: DOID:0110262
Synonyms: CTRCT45
Parent terms: is a autosomal recessive disease; is a cataract
